RNA Polymerase II Transcription
Homo sapiens, Harmonizome dataset Reactome Pathways 2014

Link: http://www.reactome.org/PathwayBrowser/#/R-HSA-73857
Set type: pathway

Genes (104):
- ALYREF (Aly/REF export factor)
- CCNH (cyclin H)
- CCNT1 (cyclin T1)
- CCNT2 (cyclin T2)
- CDC40 (cell division cycle 40)
- CDK7 (cyclin dependent kinase 7)
- CDK9 (cyclin dependent kinase 9)
- CLP1 (cleavage factor polyribonucleotide kinase subunit 1)
- CPSF1 (cleavage and polyadenylation specific factor 1)
- CPSF2 (cleavage and polyadenylation specific factor 2)
- CPSF3 (cleavage and polyadenylation specific factor 3)
- CPSF7 (cleavage and polyadenylation specific factor 7)
- CSTF1 (cleavage stimulation factor subunit 1)
- CSTF2 (cleavage stimulation factor subunit 2)
- CSTF3 (cleavage stimulation factor subunit 3)
- CTDP1 (CTD phosphatase 1)
- DHX38 (DEAH-box helicase 38)
- ELL (elongation factor for RNA polymerase II)
- ELOA (elongin A)
- ELOB (elongin B)
- ELOC (elongin C)
- ERCC2 (ERCC excision repair 2, TFIIH core complex helicase subunit)
- ERCC3 (ERCC excision repair 3, TFIIH core complex helicase subunit)
- GTF2A1 (general transcription factor IIA subunit 1)
- GTF2A2 (general transcription factor IIA subunit 2)
- GTF2B (general transcription factor IIB)
- GTF2E1 (general transcription factor IIE subunit 1)
- GTF2E2 (general transcription factor IIE subunit 2)
- GTF2F1 (general transcription factor IIF subunit 1)
- GTF2F2 (general transcription factor IIF subunit 2)
- GTF2H1 (general transcription factor IIH subunit 1)
- GTF2H2 (general transcription factor IIH subunit 2)
- GTF2H3 (general transcription factor IIH subunit 3)
- GTF2H4 (general transcription factor IIH subunit 4)
- LSM10 (LSM10, U7 small nuclear RNA associated)
- LSM11 (LSM11, U7 small nuclear RNA associated)
- MAGOH (mago homolog, exon junction complex subunit)
- MNAT1 (MNAT1 component of CDK activating kinase)
- NCBP1 (nuclear cap binding protein subunit 1)
- NCBP2 (nuclear cap binding protein subunit 2)
- NELFA (negative elongation factor complex member A)
- NELFB (negative elongation factor complex member B)
- NELFCD (negative elongation factor complex member C/D)
- NELFE (negative elongation factor complex member E)
- NUDT21 (nudix hydrolase 21)
- PABPN1 (poly(A) binding protein nuclear 1)
- PAPOLA (poly(A) polymerase alpha)
- PCF11 (PCF11 cleavage and polyadenylation factor subunit)
- POLR2A (RNA polymerase II subunit A)
- POLR2B (RNA polymerase II subunit B)
- POLR2C (RNA polymerase II subunit C)
- POLR2D (RNA polymerase II subunit D)
- POLR2E (RNA polymerase II, I and III subunit E)
- POLR2F (RNA polymerase II, I and III subunit F)
- POLR2G (RNA polymerase II subunit G)
- POLR2H (RNA polymerase II, I and III subunit H)
- POLR2I (RNA polymerase II subunit I)
- POLR2J (RNA polymerase II subunit J)
- POLR2K (RNA polymerase II, I and III subunit K)
- POLR2L (RNA polymerase II, I and III subunit L)
- RBM8A (RNA binding motif protein 8A)
- RNGTT (RNA guanylyltransferase and 5'-phosphatase)
- RNMT (RNA guanine-7 methyltransferase)
- RNPS1 (RNA binding protein with serine rich domain 1)
- SLBP (stem-loop histone mRNA binding protein)
- SNRPB (small nuclear ribonucleoprotein polypeptides B and B1)
- SNRPD3 (small nuclear ribonucleoprotein D3 polypeptide)
- SNRPE (small nuclear ribonucleoprotein polypeptide E)
- SNRPF (small nuclear ribonucleoprotein polypeptide F)
- SNRPG (small nuclear ribonucleoprotein polypeptide G)
- SRRM1 (serine and arginine repetitive matrix 1)
- SRSF1 (serine and arginine rich splicing factor 1)
- SRSF11 (serine and arginine rich splicing factor 11)
- SRSF2 (serine and arginine rich splicing factor 2)
- SRSF3 (serine and arginine rich splicing factor 3)
- SRSF4 (serine and arginine rich splicing factor 4)
- SRSF5 (serine and arginine rich splicing factor 5)
- SRSF6 (serine and arginine rich splicing factor 6)
- SRSF7 (serine and arginine rich splicing factor 7)
- SRSF9 (serine and arginine rich splicing factor 9)
- SSRP1 (structure specific recognition protein 1)
- SUPT16H (SPT16 homolog, facilitates chromatin remodeling subunit)
- SUPT4H1 (SPT4 homolog, DSIF elongation factor subunit)
- SUPT5H (SPT5 homolog, DSIF elongation factor subunit)
- TAF1 (TATA-box binding protein associated factor 1)
- TAF10 (TATA-box binding protein associated factor 10)
- TAF11 (TATA-box binding protein associated factor 11)
- TAF12 (TATA-box binding protein associated factor 12)
- TAF13 (TATA-box binding protein associated factor 13)
- TAF1L (TATA-box binding protein associated factor 1 like)
- TAF2 (TATA-box binding protein associated factor 2)
- TAF3 (TATA-box binding protein associated factor 3)
- TAF4 (TATA-box binding protein associated factor 4)
- TAF4B (TATA-box binding protein associated factor 4b)
- TAF5 (TATA-box binding protein associated factor 5)
- TAF6 (TATA-box binding protein associated factor 6)
- TAF9 (TATA-box binding protein associated factor 9)
- TAF9B (TATA-box binding protein associated factor 9b)
- TBP (TATA-box binding protein)
- TCEA1 (transcription elongation factor A1)
- U2AF1 (U2 small nuclear RNA auxiliary factor 1)
- U2AF2 (U2 small nuclear RNA auxiliary factor 2)
- UPF3B (UPF3B regulator of nonsense mediated mRNA decay)
- ZNF473 (zinc finger protein 473)
